Abnormal Acrosome Assembly MP:0031354
Mus musculus, Enrichr library MGI Mammalian Phenotype Level 4 2024

Set type: genes associated with a phenotype
Resource: http://www.informatics.jax.org/

Genes (21):
Acrbp, AU040320, Brdt, Cep78, Cetn1, Cfap65, Cyp19a1, Dcaf17, Fads2, Galnt3, Ggnbp2, Golga2, Kdm3a, Pcsk4, Pfn4, Rfx2, Septin12, Slc9a8, Smap2, Spast, Taf4b
